# epidermolysis bullosa simplex with muscular dystrophy

Organism: Rattus norvegicus
Source: Alliance of Genome Resources disease annotations
Evidence codes: IEA electronic annotation

An syndrome characterized by early childhood onset of progressive muscular dystrophy and blistering skin changes and that has material basis in homozygous or compound heterozygous mutation in the PLEC gene on chromosome 8q24.

Associated genes (1):
- Plec (plectin): implicated via orthology, IEA based on PLEC (Hsa), Plec (Mmu)

Identifier: DOID:0090017
Synonyms: EBS5B; EBSMD; epidermolysis bullosa simplex 5B with muscular dystrophy; epidermolysis bullosa simplex and limb-girdle muscular dystrophy; limb-girdle muscular dystrophy with epidermolysis bullosa simplex; MD-EBS
Parent terms: is a autosomal recessive disease; is a limb-girdle muscular dystrophy; is a syndrome; is a epidermolysis bullosa simplex
